Organism: Escherichia coli K-12
Source: Gene Ontology annotations
Aspect: molecular function
Evidence codes: IEA electronic annotation; IMP mutant phenotype

Genes annotated directly (2):
- dppD (dipeptide ABC transporter ATP binding subunit DppD): enables, IMP PMID:16905647
- dppF (dipeptide ABC transporter ATP binding subunit DppF): enables, IMP PMID:16905647

Genes annotated directly: enables, IEA (4):
ccmB, ccmC, ccmF, nrfE

Further genes annotated to more specific terms (3):
- cydD
- cydC
- ccmA (cytochrome c maturation protein A)

GO term: heme transmembrane transporter activity
Enables the transfer of heme from one side of a membrane to the other.
Identifier: GO:0015232
Synonyms: haem transporter activity
Parent terms: is a transmembrane transporter activity
Child terms with annotated genes: ABC-type heme transporter activity (3)
